Disease: Slow-growing hair
Species: Homo sapiens
Database: DisGeNET, all sources
UMLS: C1832348
Class: Finding

Score 0.1 to 0.3 (35):
BRAF, CST6, GJA1, GTF2E2, KRAS, KRT81, KRT83, KRT86, PPP1CB, MAP2K1, MAP2K2, DPF2, RPL21, SMARCA4, SMARCB1, SMARCC2, SMARCE1, SOX4, SOX11, TRPS1, RNF113A, ARID1A, TP63, LPAR6, GJB6,
EDAR, IFT122, ARID1B, KRT71, KRT74, EDARADD, KRT25, DSG4, ARID2, LIPH
